GO0033553 rdna heterochromatin
Homo sapiens, miEAA, miRWalk GO mature

microRNAs (32):
hsa-miR-34a-5p, hsa-miR-181a-5p, hsa-miR-181c-5p, hsa-miR-328-3p, hsa-miR-331-3p, hsa-miR-671-5p, hsa-miR-124-3p, hsa-let-7a-5p, hsa-miR-425-5p, hsa-miR-449b-5p, hsa-miR-93-5p, hsa-miR-128-3p, hsa-let-7c-5p, hsa-let-7b-5p, hsa-miR-877-3p, hsa-miR-449a, hsa-miR-199a-5p, hsa-miR-181b-5p, hsa-miR-27b-3p, hsa-miR-484, hsa-miR-23a-3p, hsa-miR-217-5p, hsa-miR-216a-5p, hsa-miR-17-5p, hsa-miR-98-5p,
hsa-miR-1180-3p, hsa-miR-132-3p, hsa-miR-192-5p, hsa-miR-615-3p, hsa-miR-215-5p, hsa-miR-9-5p, hsa-miR-138-5p
